# microvillus organization

Organism: Gallus gallus
Source: Gene Ontology annotations
Aspect: biological process
Evidence codes: IBA biological aspect of ancestor

A process that is carried out at the cellular level which results in the assembly, arrangement of constituent parts, or disassembly of a microvillus, a thin cylindrical membrane-covered projection on the surface of a cell.

Genes annotated directly (3):
- PROM1 (prominin 1): involved in, IBA
- PROM1L (prominin 2): involved in, IBA
- PROM2 (prominin 2): involved in, IBA

Further genes annotated to more specific terms (3):
- EZR (ezrin)
- ESPN (espin)
- SLC9A3R1 (SLC9A3 regulator 1)

Identifier: GO:0032528
Synonyms: microvillus organisation
Parent terms: is a plasma membrane bounded cell projection organization
Child terms with annotated genes: microvillus assembly (3)
